Pathway: RNA Polymerase III Transcription Initiation From Type 2 Promoter
Species: Rattus norvegicus
Database: Reactome, Enrichment Map gene sets
Identifier: 10184151
Note: members projected from human orthologs

Genes (25):
- AC109542.1
- Bdp1 (BDP1 general transcription factor IIIB subunit)
- Brf1 (BRF1 general transcription factor IIIB subunit)
- Crcp (CGRP receptor component)
- Gtf3c1 (general transcription factor IIIC subunit 1)
- Gtf3c2 (general transcription factor IIIC subunit 2)
- Gtf3c3 (general transcription factor IIIC subunit 3)
- Gtf3c4 (general transcription factor IIIC subunit 4)
- Gtf3c5 (general transcription factor IIIC subunit 5)
- Gtf3c6 (general transcription factor 3C subunit 6)
- LOC120098305 (DNA-directed RNA polymerases I, II, and III subunit RPABC3-like)
- Polr1c (RNA polymerase I and III subunit C)
- Polr2e (RNA polymerase II, I and III subunit E)
- Polr2f (RNA polymerase II, I and III subunit F)
- Polr3a (RNA polymerase III subunit A)
- Polr3b (RNA polymerase III subunit B)
- Polr3c (RNA polymerase III subunit C)
- Polr3d (RNA polymerase III subunit D)
- Polr3e (RNA polymerase III subunit E)
- Polr3f (RNA polymerase III subunit F)
- Polr3g (RNA polymerase III subunit G)
- Polr3gl (RNA polymerase III subunit GL)
- Polr3h (RNA polymerase III subunit H)
- Polr3k (RNA polymerase III subunit K)
- Tbp (TATA box binding protein)
